# PKB-mediated events

Organism: Rattus norvegicus
Source: Reactome, Enrichment Map gene sets
Note: members projected from human orthologs

Genes (1):
- Pde3b (phosphodiesterase 3B)

Identifier: 10184493
